# hydrolase activity, acting on carbon-nitrogen (but not peptide) bonds, in cyclic amides (GO:0016812)

Organism: Homo sapiens
Source: miEAA, GO Annotations indirect mature

microRNAs (142):
hsa-miR-320a-3p, hsa-miR-372-3p, hsa-miR-3128, hsa-miR-6892-3p, hsa-miR-20a-5p, hsa-miR-4781-5p, hsa-miR-373-3p, hsa-miR-155-3p, hsa-miR-1-3p, hsa-miR-7109-5p, hsa-miR-302e, hsa-miR-151a-5p, hsa-miR-519d-3p, hsa-miR-3685, hsa-miR-548n, hsa-miR-3150b-3p, hsa-miR-7150, hsa-miR-6867-5p, hsa-miR-5586-5p, hsa-miR-660-3p, hsa-miR-520a-3p, hsa-miR-26b-5p, hsa-miR-4516, hsa-miR-187-3p, hsa-miR-301a-3p,
hsa-miR-3667-3p, hsa-miR-6787-3p, hsa-miR-3689a-3p, hsa-miR-4723-5p, hsa-miR-302c-3p, hsa-miR-10a-5p, hsa-miR-6511a-5p, hsa-miR-7111-3p, hsa-miR-4723-3p, hsa-miR-6785-5p, hsa-miR-1178-5p, hsa-miR-574-5p, hsa-miR-125a-3p, hsa-miR-4728-5p, hsa-miR-4749-3p, hsa-miR-3156-3p, hsa-miR-6769a-3p, hsa-miR-6883-5p, hsa-miR-548az-5p, hsa-miR-92a-1-5p, hsa-miR-4524b-3p, hsa-miR-4763-3p, hsa-miR-1207-5p, hsa-miR-4738-5p, hsa-miR-106b-5p,
hsa-miR-7110-3p, hsa-miR-147a, hsa-miR-6825-5p, hsa-miR-520d-3p, hsa-miR-548e-5p, hsa-miR-765, hsa-miR-548t-5p, hsa-miR-20b-5p, hsa-miR-224-5p, hsa-miR-181c-5p, hsa-miR-130a-3p, hsa-miR-106a-5p, hsa-miR-31-5p, hsa-miR-519c-3p, hsa-miR-6788-5p, hsa-miR-4295, hsa-miR-4713-5p, hsa-miR-1281, hsa-miR-19a-3p, hsa-miR-149-3p, hsa-miR-519a-3p, hsa-miR-3689c, hsa-miR-302a-3p, hsa-miR-423-3p, hsa-miR-3183,
hsa-miR-151b, hsa-miR-1910-3p, hsa-miR-6870-5p, hsa-miR-4301, hsa-miR-30c-5p, hsa-miR-6769b-3p, hsa-miR-6780a-5p, hsa-miR-130b-5p, hsa-miR-520b-3p, hsa-miR-4784, hsa-miR-150-5p, hsa-miR-17-5p, hsa-let-7b-5p, hsa-miR-130b-3p, hsa-miR-2116-3p, hsa-miR-6809-5p, hsa-miR-30b-3p, hsa-miR-3911, hsa-miR-5581-5p, hsa-miR-532-3p, hsa-miR-657, hsa-miR-519b-3p, hsa-miR-186-5p, hsa-miR-6799-5p, hsa-miR-887-5p,
hsa-miR-6782-3p, hsa-miR-4724-3p, hsa-miR-4736, hsa-miR-302d-3p, hsa-miR-3666, hsa-miR-4425, hsa-miR-6780a-3p, hsa-miR-4707-3p, hsa-miR-670-3p, hsa-miR-375-3p, hsa-miR-3689b-3p, hsa-miR-3665, hsa-miR-335-5p, hsa-miR-4434, hsa-miR-93-5p, hsa-miR-483-3p, hsa-miR-520e-3p, hsa-miR-302b-3p, hsa-miR-3714, hsa-miR-520c-3p, hsa-miR-5193, hsa-miR-644a, hsa-miR-425-5p, hsa-miR-301b-3p, hsa-miR-5703,
hsa-miR-197-3p, hsa-miR-7106-5p, hsa-miR-452-5p, hsa-miR-5698, hsa-miR-6881-3p, hsa-miR-4297, hsa-miR-218-5p, hsa-miR-1273h-5p, hsa-miR-30c-2-3p, hsa-miR-526b-3p, hsa-miR-944, hsa-miR-454-3p, hsa-miR-30c-1-3p, hsa-miR-6779-5p, hsa-miR-539-5p, hsa-miR-7111-5p, hsa-miR-1238-3p
